Organism: Danio rerio
Source: Gene Ontology annotations
Aspect: molecular function
Evidence codes: IBA biological aspect of ancestor

Genes annotated directly (1):
- aldh3a2b: enables, IBA

GO term: 3-chloroallyl aldehyde dehydrogenase activity
Catalysis of the reaction: 3-chloroallyl aldehyde + H2O = 2 H+ + 2 e- + 3-chloroacrylic acid.
Identifier: GO:0004028
Parent terms: is a oxidoreductase activity, acting on the aldehyde or oxo group of donors, NAD or NADP as acceptor
